negative regulation of glucose import (GO:0046325)
Mus musculus, miEAA, GO Annotations mature

microRNAs (3):
- mmu-miR-103-3p
- mmu-miR-107-3p
- mmu-miR-143-3p
